enuresis
Homo sapiens, Harmonizome dataset HPO Gene-Disease Associations

Lack of the ability to control the urinary bladder leading to involuntary urination at an age where control of the bladder should already be possible. (Human Phenotype Ontology, HP_0000805)

Link: http://compbio.charite.de/hpoweb/showterm?id=HP:0000805
Set type: phenotype
Association: gene-phenotype associations by mapping disease genes to disease phenotypes
Measurement: association by data aggregation

Genes (7):
DLG3 FAM20A HPSE2 KCNJ10 LRIG2 NPHP3 SLC5A2
